Organism: Mus musculus
Source: MSigDB 2026.2.Mm, Mammalian Phenotype Ontology

Members (14):
Armc2, Ccdc183, Ccdc38, Cfap43, Cfap61, Cfap65, Dnaaf6rt, Dnah2, Drc1, Krt19, Lztfl1, Septin4, Slc26a8, Spag17

Set: MP_ABNORMAL_SPERM_FLAGELLUM_THICKNESS
any anomaly in the distance across the short axis of the whiplike posterior filiform portion of the spermatozoon that provides sperm motility
Exact source: MP:0031351
